Organism: Homo sapiens
Source: miEAA, miRWalk GO mature

microRNAs (51):
- hsa-miR-361-5p
- hsa-miR-26b-5p
- hsa-miR-10b-5p
- hsa-miR-92b-3p
- hsa-miR-331-3p
- hsa-miR-130b-5p
- hsa-miR-183-5p
- hsa-miR-324-3p
- hsa-miR-10a-5p
- hsa-miR-296-3p
- hsa-miR-425-3p
- hsa-miR-1296-5p
- hsa-miR-505-3p
- hsa-miR-877-3p
- hsa-let-7b-5p
- hsa-miR-25-3p
- hsa-miR-34a-5p
- hsa-miR-378a-3p
- hsa-miR-197-3p
- hsa-miR-221-3p
- hsa-miR-335-5p
- hsa-miR-93-5p
- hsa-miR-125b-5p
- hsa-miR-330-5p
- hsa-miR-615-3p
- hsa-miR-30d-5p
- hsa-miR-652-3p
- hsa-miR-146b-5p
- hsa-miR-744-5p
- hsa-miR-378a-5p
- hsa-miR-18a-3p
- hsa-miR-106b-5p
- hsa-miR-339-5p
- hsa-miR-940
- hsa-miR-22-3p
- hsa-miR-26a-5p
- hsa-miR-324-5p
- hsa-miR-150-5p
- hsa-miR-423-3p
- hsa-miR-328-3p
- hsa-miR-326
- hsa-miR-210-3p
- hsa-miR-149-5p
- hsa-miR-16-5p
- hsa-miR-186-5p
- hsa-miR-1226-3p
- hsa-mir-186
- hsa-miR-484
- hsa-miR-346
- hsa-miR-92a-3p
- hsa-miR-193b-3p

microRNA set: GO0001916 positive regulation of t cell mediated cytotoxicity
